Organism: Caenorhabditis elegans
Source: WormEnrichr library GO Biological Process GeneRIF Predicted zscore
Set type: genes predicted for the term from their co-expression with genes already linked to it

Genes (200):
him-17 T16G12.6 pqn-59 Y119C1A.1 mut-7 athp-1 set-21 dsh-2 mex-1 spt-16 tlk-1 gon-14 isw-1 cbd-1 athp-2 F33E11.3 picc-1 deps-1 sep-1 wdr-5.3 F41G3.6 mcm-2 ani-1 F31F6.2 snpc-4
cyk-4 K12D12.5 C32D5.10 dsb-2 H04D03.2 dscc-1 pig-1 nefr-1 srgp-1 rga-3 gla-3 ari-1.4 C50F2.2 zif-1 ppm-1.D cpb-3 usip-1 T24D1.2 xpo-1 lex-1 rcor-1 rnr-1 lin-36 npp-5 lin-54
apc-1 meg-2 mex-5 ced-9 meg-4 puf-6 icp-1 drsh-1 C50B6.3 W06B4.1 cdc-25.1 zwl-1 F46B6.5 pold-1 rmh-1 ergo-1 hcp-1 mel-28 F23D12.2 phf-10 Y48G1C.8 mip-2 K09E3.7 T05F1.2 dnj-5
cye-1 plk-1 W03C9.2 npp-15 meg-1 C50E3.5 B0205.9 lag-1 apr-1 citk-2 hcp-6 hrde-1 crml-1 hira-1 swsn-2.2 gsox-1 lin-35 mes-4 ifet-1 Y24F12A.1 imb-2 scc-1 ced-3 smc-3 pup-2
sur-2 nasp-2 lotr-1 C49F5.6 efl-1 nmy-2 ect-2 npp-21 F40F8.11 W04A8.6 brf-1 oops-1 cdt-2 Y77E11A.7 rsa-2 samp-1 mcd-1 bltp-2 gon-4 ulp-2 wee-1.3 kin-4 smc-6 npp-8 dnsn-1
T07C4.3 npp-3 him-1 mcm-4 pole-1 mre-11 ima-2 sin-3 klp-19 glp-1 meg-3 tcab-1 sumv-1 hsr-9 patr-1 emb-5 orc-4 ntl-2.2 sas-1 zen-4 hat-1 imb-3 hcf-1 hcp-4 zyg-9
lem-3 ubq-1 D1044.6 mcm-3 spd-2 gld-3 eri-1 rif-1.1 wago-1 unc-71 sun-1 pash-1 mbtr-1 act-2 trcs-2 ctf-4 puf-7 pcn-1 lem-4 sqv-5 C08F8.3 top-2 dna-2 smgl-2 dog-1
nemp-1 pgap-1 zyg-12 orc-1 mcm-7 smc-4 nos-1 F26G1.1 npp-14 dut-1 ulp-1 ints-7 ubr-5 ztf-20 mes-1 egg-3 tbb-1 mcm-10 npp-10 duo-3 spn-4 puf-5 sup-17 tim-1 tbc-2

Set: regulation of nuclear division (GO:0051783)
